Term: nuclear membrane
Species: Homo sapiens
Database: COMPARTMENTS (Jensen lab), experiments channel; confidence from 1 to 5
Description: Either of the lipid bilayers that surround the nucleus and form the nuclear envelope; excludes the intermembrane space.
Identifier: GO:0031965
Parent terms: is a organelle membrane; part of nuclear envelope
Aspect: cellular component

Genes annotated directly (4):
- EMD (emerin): confidence 3, HPA
- NUP153 (nucleoporin 153): confidence 3, HPA
- TMPO (thymopoietin): confidence 4, HPA
- TPR (translocated promoter region, nuclear basket protein): confidence 4, HPA

Genes annotated directly: confidence 1, HPA (105):
- AAAS (aladin WD repeat nucleoporin)
- ABCD1 (ATP binding cassette subfamily D member 1)
- ADCY3 (adenylate cyclase 3)
- AEN (apoptosis enhancing nuclease)
- AK9 (adenylate kinase 9)
- AKIRIN1 (akirin 1)
- ANKRD37 (ankyrin repeat domain 37)
- ANKRD45 (ankyrin repeat domain 45)
- ANXA1 (annexin A1)
- APEH (acylaminoacyl-peptide hydrolase)
- ARFGEF2 (ARF guanine nucleotide exchange factor 2)
- ARHGAP10 (Rho GTPase activating protein 10)
- ARMCX6 (armadillo repeat containing X-linked 6)
- BBS4 (Bardet-Biedl syndrome 4)
- BRAP (BRCA1 associated protein)
- BRDT (bromodomain testis associated)
- C2CD2L (C2CD2 like)
- C2orf42 (chromosome 2 open reading frame 42)
- C2orf68 (chromosome 2 open reading frame 68)
- CADM4 (cell adhesion molecule 4)
- CCDC125 (coiled-coil domain containing 125)
- CDS1 (CDP-diacylglycerol synthase 1)
- CEP131 (centrosomal protein 131)
- CEP70 (centrosomal protein 70)
- CLN6 (CLN6 transmembrane ER protein)
- CMSS1 (cms1 ribosomal small subunit homolog)
- CRAT (carnitine O-acetyltransferase)
- CRY1 (cryptochrome circadian regulator 1)
- CUEDC2 (CUE domain containing 2)
- DGKH (diacylglycerol kinase eta)
- DHRS4 (dehydrogenase/reductase 4)
- DNAJB9 (DnaJ heat shock protein family (Hsp40) member B9)
- EOGT (EGF domain specific O-linked N-acetylglucosamine transferase)
- ERC1 (ELKS/RAB6-interacting/CAST family member 1)
- EVI2B (ecotropic viral integration site 2B)
- FAM76B (family with sequence similarity 76 member B)
- GANAB (glucosidase II alpha subunit)
- GPN3 (GPN-loop GTPase 3)
- GPR183 (G protein-coupled receptor 183)
- GRB10 (growth factor receptor bound protein 10)
- GRK5 (G protein-coupled receptor kinase 5)
- HFE (homeostatic iron regulator)
- HSD17B1 (hydroxysteroid 17-beta dehydrogenase 1)
- IL33 (interleukin 33)
- INTS14 (integrator complex subunit 14)
- KCNJ8 (potassium inwardly rectifying channel subfamily J member 8)
- KIAA1614 (KIAA1614)
- KLK6 (kallikrein related peptidase 6)
- KPNA4 (karyopherin subunit alpha 4)
- LCOR (ligand dependent nuclear receptor corepressor)
- MAPKAPK3 (MAPK activated protein kinase 3)
- MCM3AP (minichromosome maintenance complex component 3 associated protein)
- MED7 (mediator complex subunit 7)
- METRN (meteorin, glial cell differentiation regulator)
- MIB1 (MIB E3 ubiquitin protein ligase 1)
- MKRN1 (makorin ring finger protein 1)
- NHSL3 (NHS like 3)
- NOPCHAP1 (NOP protein chaperone 1)
- NR4A1 (nuclear receptor subfamily 4 group A member 1)
- PALM3 (paralemmin 3)
- PDE4D (phosphodiesterase 4D)
- PGRMC2 (progesterone receptor membrane component 2)
- PHF8 (PHD finger protein 8)
- PLCD4 (phospholipase C delta 4)
- PRPF38A (pre-mRNA processing factor 38A)
- PUM2 (pumilio RNA binding family member 2)
- RABAC1 (Rab acceptor 1)
- RANBP17 (RAN binding protein 17)
- RB1CC1 (RB1 inducible coiled-coil 1)
- RIN1 (Ras and Rab interactor 1)
- RPS6KA2 (ribosomal protein S6 kinase A2)
- SCAI (suppressor of cancer cell invasion)
- SCN3B (sodium voltage-gated channel beta subunit 3)
- SDCBP (syndecan binding protein)
- SENP1 (SUMO specific peptidase 1)
- SHOX2 (SHOX homeobox 2)
- SIPA1L3 (signal induced proliferation associated 1 like 3)
- SIX2 (SIX homeobox 2)
- SLC75A1 (solute carrier family 75 member 1)
- STARD13 (StAR related lipid transfer domain containing 13)
- SUMO1 (small ubiquitin like modifier 1)
- SYNE1 (spectrin repeat containing nuclear envelope protein 1)
- TBC1D19 (TBC1 domain family member 19)
- TBC1D22B (TBC1 domain family member 22B)
- TENT4A (terminal nucleotidyltransferase 4A)
- TET1 (tet methylcytosine dioxygenase 1)
- THAP7 (THAP domain containing 7)
- TMEM154 (transmembrane protein 154)
- TMEM201 (transmembrane protein 201)
- TMEM205 (transmembrane protein 205)
- TMEM223 (transmembrane protein 223)
- TMEM97 (transmembrane protein 97)
- TOR1A (torsin family 1 member A)
- TRAPPC11 (trafficking protein particle complex subunit 11)
- TSPO (translocator protein)
- UGT8 (UDP glycosyltransferase 8)
- ZBTB4 (zinc finger and BTB domain containing 4)
- ZBTB41 (zinc finger and BTB domain containing 41)
- ZNF124 (zinc finger protein 124)
- ZNF329 (zinc finger protein 329)
- ZNF407 (zinc finger protein 407)
- ZNF484 (zinc finger protein 484)
- ZNF487 (zinc finger protein 487)
- ZNF488 (zinc finger protein 488)
- ZZZ3 (zinc finger ZZ-type containing 3)

Genes annotated directly: confidence 2, HPA (134):
ABHD18, ADPRH, AHCTF1, AMPD3, ANXA5, ARFGAP1, ARL6IP6, BCO2, BKGD, BLTP3A, BMPR1B, BRIP1, C5orf22, CASC3, CCDC34, CCDC71, CCDC77, CDC14B, CDIPT, CEP170, CERS2, CKAP2L, CNKSR3, COPZ1, CREB3L4,
CSKMT, CYB5D2, DAO, DHX37, DKK1, DNAJB2, DNAJC2, ECT2, EIF2B4, EPCAM, EPGN, FAM135B, FAM169A, FZR1, GAPDH, GCH1, GTPBP4, HAND1, HSD17B10, IL18BP, INA, IPO5, KAT8, KAZN, KIAA0930,
KIAA1549, KIAA1586, KIF3C, KPNB1, KRTAP25-1, LBR, LCORL, LEMD2, LMNB1, MARK3, MINDY3, MRPS14, MRPS15, MRPS23, MRTO4, MSTO1, MX1, NANP, NAV3, NBAS, NDUFB4, NEK1, NLRP10, NSUN3, NUP133,
NUP155, NUP35, NUP50, NUP62, PALB2, PCM1, PCSK7, PHF20, POFUT4, POM121C, PRNP, PROCA1, PROS1, RAB29, RAMP1, RANGAP1, RAP1GAP2, RBMX2, RCC1, RCC2, RECQL5, RETREG3, REXO5, RFX7, RNF157,
RNF5, RNF6, SAMD15, SLC16A3, SLC2A13, SLC39A10, SNUPN, STPG1, SUN2, SYNE2, TCHHL1, TET2, TFPT, TMEM109, TMEM175, TMX4, TNKS, TNRC18, TOR1AIP1, TRIB3, TRPM2, WDR3, XPO1, YBX1, ZBED10P,
ZBTB1, ZC3H12C, ZC3HC1, ZMYM2, ZNF213, ZNF292, ZNF354C, ZNF521, ZNF749
